microRNA set: urinary bladder development (GO:0060157)
Species: Mus musculus
Database: miEAA, GO Annotations indirect mature

microRNAs (5):
mmu-miR-1192 mmu-miR-146a-5p mmu-miR-26a-5p mmu-miR-1a-3p mmu-miR-495-3p
